ODT-8
Homo sapiens, DSigDB

Evidence: Therapeutic Target Database

Inhibitor (5):
- SSTR1 (somatostatin receptor 1)
- SSTR2 (somatostatin receptor 2)
- SSTR3 (somatostatin receptor 3)
- SSTR4 (somatostatin receptor 4)
- SSTR5 (somatostatin receptor 5)
